NCI-H2196
Homo sapiens, Harmonizome dataset Klijn et al., Nat. Biotechnol., 2015 Cell Line Gene Mutation Profiles

disease: carcinoma; small cell lung cancer (lung primary) (Cell Line Ontology, CLO_0008063)

Set type: cell line
Association: gene-cell line associations by mutation of gene in cell line
Measurement: single nucleotide polymorphism by microarray

Genes (158):
AASDH, ACVR1B, ADAMTS13, ADAMTS7, ADCY5, ADIPOR2, ALG10, ALKBH7, ANKHD1, ANKHD1-EIF4EBP3, AP1G2, ARHGAP17, ARHGAP32, ARHGEF11, ARHGEF40, ARMCX4, ASXL1, B3GNT2, BBX, BOD1L1, C9orf72, CAMTA1, CBX4, CCDC154, CCZ1B,
CDAN1, CDC25A, CDCA8, CDK12, CELSR2, CEMP1, CFAP44, CKAP4, CLCN5, CLDN11, CNTNAP5, COL22A1, COL6A1, COMP, CSTF1, CUL5, CYFIP2, DAGLA, DAPK1, DCAF8, DEUP1, DGKG, DLG4, DOCK9, EHHADH,
EIF3C, ESPL1, FAABTP, FDFT1, FGF12, FIGN, GGCT, GLTP, GRK3, GSDMD, GTF3C3, H1-2, HECTD1, HELZ2, HLA-DRB4, HRCT1, HTATSF1, HTT, IRF8, KAT14, KCNJ6, KIAA0232, KIDINS220, KLHDC8B, KMT2D,
L3MBTL3, LTBP4, MACF1, MCM6, MCOLN2, MDN1, MEGF8, MMD, MPDZ, MPP2, MTARC1, MTMR7, NDUFS8, NIBAN2, NWD1, OCM2, OLFM1, OSCP1, PCDHB13, PCDHGB7, PCED1B, PCNX3, PDCD2L, PDE1A, PDE8B,
PDPR, PLCB4, PLIN4, PMS2, POU2F2, PPP2R5D, PRDM10, PROSER3, PRP4K, PTCH1, PYHIN1, R3HCC1, REEP1, RHBDD1, RNF213, RPL30, RPRD2, RPS6KA4, RSRC1, SDK1, SEC22C, SEC23A, SEC24B, SEC63, SEZ6L,
SF3B3, SHPRH, SIK1, SIPA1L3, SLC22A23, SLC38A6, SLC6A17, SNX16, SPHKAP, SPTY2D1, STING1, SUOX, TACC1, TIMM44, TIMM8A, TLE3, TNRC18, TP53, TRIM54, TRMU, TSHZ1, TXNRD1, UBAP2L, UBE3A, USP28,
USP43, UTP20, WDR59, WWP1, XPO4, ZC3H11D, ZNF280A, ZNF782
